oculopharyngodistal myopathy 4
Xenopus laevis, Alliance of Genome Resources disease annotations

An oculopharyngodistal myopathy that is characterized by progressive ptosis, ophthalmoparesis, facial and masseter weakness, and muscle weakness of the distal limbs and that has material basis in heterozygous trinucleotide repeat expansion (CGG) in the 5-prime untranslated region (UTR) of the RILPL1 gene on chromosome 12q24.

Identifier: DOID:0081300
Synonyms: OPDM4
Parent terms: is a autosomal dominant disease; is a oculopharyngodistal myopathy
Evidence codes: IEA electronic annotation

Associated genes (2):
- rilpl1.L (Rab interacting lysosomal protein-like 1 L homeolog): implicated via orthology, IEA based on RILPL1 (Hsa)
- rilpl1.S (Rab interacting lysosomal protein-like 1 S homeolog): implicated via orthology, IEA based on RILPL1 (Hsa)
